Cell type: Umbilical intermediate bi-potent cells, Blood
Species: Homo sapiens
Database: singleCellBase
Papers: Single-cell transcriptomic landscape of nucleated cells in umbilical cord blood
Tissue: Blood

Markers, PMID 31049560 (6):
- HDC (histidine decarboxylase)
- CCR3 (C-C motif chemokine receptor 3)
- FCER1A (Fc epsilon receptor Ia)
- MS4A3 (membrane spanning 4-domains A3)
- CSF2RB (colony stimulating factor 2 receptor subunit beta)
- GATA2 (GATA binding protein 2)

Markers, PMID 31049560 (6):
CCR3, CSF2RB, FCER1A, GATA2, HDC, MS4A3
